Relations of Homo sapiens DNAH12 in MSigDB transcription factor motif sets, through Pathway Commons

DNAH12 has its expression controlled by FOXJ2; FOXO4; MYB.